GO term: nuclear-transcribed mRNA catabolic process, deadenylation-dependent decay
Species: Drosophila melanogaster
Database: Gene Ontology annotations
Description: A major pathway of degradation of nuclear-transcribed mRNAs that proceeds through a series of ordered steps that includes poly(A) tail shortening and that can regulate mRNA stability.
Identifier: GO:0000288
Synonyms: deadenylation-dependent mRNA decay; mRNA breakdown, deadenylation-dependent decay; mRNA catabolic process, deadenylation-dependent; mRNA catabolic process, deadenylylation-dependent; mRNA catabolism, deadenylation-dependent; mRNA catabolism, deadenylylation-dependent
Parent terms: is a nuclear-transcribed mRNA catabolic process; is a mRNA destabilization
Child terms with annotated genes: nuclear-transcribed mRNA poly(A) tail shortening (21); deadenylation-dependent decapping of nuclear-transcribed mRNA (9)
Aspect: biological process
Evidence codes: IBA biological aspect of ancestor; IDA direct assay; IEA electronic annotation; IMP mutant phenotype; NAS non-traceable author statement; TAS traceable author statement

Genes annotated directly (14):
- pum (pumilio): involved in, TAS PMID:11858839
- Not1 (Not1): involved in, IMP PMID:31863588; IBA
- Ge-1 (Ge-1): involved in, NAS PMID:19285948
- PAN2 (Poly(A)-binding protein-dependent poly(A) ribonuclease 2): involved in, IEA
- Not3 (CCR4-NOT transcription complex subunit 3): involved in, IMP PMID:31863588
- DCP2 (Decapping protein 2): involved in, NAS PMID:19285948
- me31B (maternal expression at 31B): involved in, NAS PMID:19285948
- Rga (Regena): involved in, IMP PMID:31863588
- Pop2 (Pop2): involved in, IMP PMID:31863588; IBA
- pcm (pacman): involved in, NAS PMID:19285948
- DCP1 (Decapping protein 1): involved in, NAS PMID:19285948
- roq (roquin): involved in, IDA PMID:28165457; IBA
- Edc3 (Enhancer of decapping 3): involved in, NAS PMID:19285948
- PAN3 (Poly(A) specific ribonuclease subunit PAN3): involved in, IEA

Complexes and other annotated entities (1):
- RNA decapping and exonuclease complex: involved in, NAS PMID:19285948

Further genes annotated to more specific terms (18):
Tis11, Not10, Rcd-1, Pos, Rcd-1r, CG31759, Dcps, Not11, twin, cu, CG15262, CG6576, Cnot4, cup, smg, Patr-1, LSm1, Pabp2
